Organism: Caenorhabditis elegans
Source: Gene Ontology annotations
Aspect: molecular function
Evidence codes: IPI physical interaction

Genes annotated directly (1):
- daf-2 (Insulin-like receptor subunit beta;Protein kinase domain-containing protein;receptor protein-tyrosine kinase): enables, IPI with shc-1 PMID:18832074

GO term: PTB domain binding
Binding to a phosphotyrosine-binding (PTB) Binding to a phosphotyrosine-bindin domain.
Identifier: GO:0051425
Synonyms: phosphotyrosine-interacting domain binding
Parent terms: is a protein domain specific binding
